Organism: Xenopus laevis
Source: Gene Ontology annotations
Aspect: biological process
Evidence codes: ISS sequence or structural similarity

Genes annotated directly: acts upstream of or within, ISS (6):
ddx21.L ddx21.S mre11.L nbn.L rad50.L rad50.S

GO term: R-loop processing
A DNA metabolic process that results in the disassembly of R-loops. R-loops are three-stranded nucleic acid structures consisitng of an RNA:DNA heteroduplex and a looped-out non-template strand. Aberrant formation and persistence of R-loops block transcription elongation and cause DNA damage. Mechanisms that resolve R-loops are essential for genome stability.
Identifier: GO:0062176
Synonyms: R-loop disassembly
Parent terms: is a chromatin remodeling
